microRNA set: multicellular organismal-level iron ion homeostasis (GO:0060586)
Species: Rattus norvegicus
Database: miEAA, GO Annotations indirect mature

microRNAs (7):
rno-let-7a-5p, rno-let-7d-5p, rno-let-7e-5p, rno-miR-145-5p, rno-miR-210-3p, rno-miR-29b-1-5p, rno-miR-494-3p
